Pathway: Eprosartan Action Pathway
Species: Rattus norvegicus
Database: PathWhiz, Enrichment Map gene sets
Identifier: PW000279
Note: members projected from human orthologs

Genes (6):
- Ace (angiotensin I converting enzyme)
- Agt (angiotensinogen)
- Agtr1a (angiotensin II receptor, type 1a)
- Gnaq (G protein subunit alpha q)
- Gnb1 (G protein subunit beta 1)
- Ren (renin)
